Gene set: Endothelial Cell Of Lymphatic vessel - Respiratory System
Species: Homo sapiens
Database: Enrichr library HuBMAP ASCTplusB augmented 2022
Set type: marker genes of a cell type
Resource: https://hubmapconsortium.github.io/ccf-asct-reporter/

Genes (102):
FMO2 F13A1 VWF RGS18 CCL21 GGTA1P PKHD1L1 EGFL6 SHROOM4 CLDN5 ZNF366 SHE DYNLT5 ERG FHL5 JCHAIN MMRN1 GIMAP7 COX4I2 FAM107A EMCN IL33 MGP BMX APLNR
CCL14 LCP2 P2RX1 TMEM273 COL6A5 LYVE1 ARHGEF15 IGHM GIMAP6 REM1 SH2D3C CLEC10A MPEG1 PCDH17 ADGRF5 TIE1 CTSG SLC24A3 LOXHD1 TAL1 CLEC14A FCN3 PLVAP ECSCR RAMP2
WDFY4 CCM2L CSF2RB MYCT1 SFTPB FAM124B ROBO4 GJA5 TFEC GIMAP5 CD34 GJA4 SMOC2 PREX2 IGKC MNDA ATP13A4 RAMP3 CALCRL CLEC1A C7 PROX1 RXFP1 CLEC12A CDH5
GUCY1A1 CD36 DIPK2B CPA3 MRC1 CNTN4 CD93 SELE KCNA5 FGD5 CYYR1 CETP SELP BCL6B P2RY14 CA3 MEOX2 CLEC9A EFCC1 TDRD10 SPARCL1 PECAM1 STAB1 GIMAP8 ACKR1
GPIHBP1 GIMAP4
